Transcription factor: MAX (MYC associated transcriptional regulator X) (part 4 of 5)
Species: Homo sapiens
Database: TFLink, small- and large-scale evidence

Targets, continued:
UBQLNL, IRF3, MAP3K1, GALNS, GSTO1, ZFP37, GPER1, SIPA1L3, RNF220, SQOR, ST6GALNAC2, ARHGAP15, EDEM1, BTBD3, MMRN1, PEBP1, DYM, KDELR1, ZMPSTE24, RLIM, CRLF2, GPS1, MAFF, TLX1, MRPL16,
OXT, GLIPR1L1, IL11RA, THAP8, AGER, KLHL15, ZSWIM6, GPX5, MED8, BAD, BCO2, RERGL, RGN, C10orf53, PRXL2B, FHDC1, SNPH, BICDL2, NFAM1, LFNG, QPRT, CACUL1, COG2, ZNF143, AUTS2,
RASL10B, CCDC6, MRPL50, DERL3, ELOVL3, FURIN, TTK, ELOVL2, TSPAN11, CCL15-CCL14, MFHAS1, TRIM15, FUS, SELENON, CLEC4D, CHCHD5, SYCP3, ZHX1-C8orf76, TMEM275, DNM3, KIRREL1, ACSL1, HRCT1, GSN, SLC37A3,
MTDH, OGG1, ZNF777, KCNJ4, ULBP2, CHIT1, DLK1, CDC123, N4BP2L2, MAP3K3, E2F7, MPLKIP, RAB36, RTN1, BEST2, MUSTN1, PIK3CA, TIMM23, C1S, ZNF687, TM9SF1, MID2, RASL12, ABCC12, ELP1,
RPS9, HMGN5, GAA, ITGB1BP1, MYBL1, CLYBL, SCGB1D2, SPX, HOMEZ, FHOD3, RIOK3, LYL1, ZNF490, MAF1, RBL1, CCDC197, PLS3, UGT3A1, ZNF519, CCDC85A, XRN1, CCDC47, MRPS9, SCAF1, BDKRB2,
TSHZ3, NKD1, H2AC1, RBM34, RP2, EMC2, RPS27L, IVNS1ABP, NUAK2, COX20, LRIG2, RAE1, MAD1L1, MDP1, ODAD3, ZW10, PSD, SLC27A1, CSDE1, C1D, SMTN, GLS, CCDC97, CD248, SYTL4,
UBA6, DGUOK, ZNF630, L1TD1, ACSL3, USH1C, GLIPR1L2, OGDHL, NGLY1, AMBP, ZNF526, CD72, ZBTB48, SESTD1, TMEM101, PRDM14, TFR2, CLRN2, ZNF710, MYZAP, HMGCLL1, WNK2, HDAC2, GJB5, KCTD14,
TLR2, SRARP, COMMD1, PLRG1, HS6ST1, CRYL1, PRKRIP1, SLC38A3, ZNF226, PABPN1, AARSD1, CNTD1, PADI6, KRT83, CFAP54, MDS2, DPT, HAT1, VNN2, ANKS1B, KCNA4, CDKN2D, ZNF540, SLC25A4, ATP5MJ,
EPX, MCAM, TDRD5, TCEAL2, NRARP, ASAP1, USF3, CD27, PAFAH2, STIP1, PCDHA6, SEL1L, PITX2, C22orf39, FSCN2, TMLHE, KIAA1671, SPRTN, CIITA, BCL2L15, TFE3, AMIGO1, APOA1, PCARE, TAF1B,
LCN8, TGM5, MPND, ASTN2, TBL2, FBXL16, GNB1, TMA16, RSPH1, KCTD17, IGLV3-19, HDGFL3, ROMO1, TCERG1, FGF18, MRPS22, HIGD1C, CMKLR1, CHRNG, KPNA5, ANK2, GCNA, HS3ST1, CUTC, ZKSCAN3,
ZNF598, REN, H1-2, MTMR10, KIF15, ABCC8, RAB3GAP1, MED10, FUZ, MBNL3, NXPE3, FBH1, RIPPLY2, TMEFF2, TP53RK, ZDHHC2, BCAM, HSPB6, TNFRSF10A, RPRML, S100A4, SOWAHB, ZKSCAN1, BPIFC, GYG2,
TGIF2-RAB5IF, ADM2, SCGN, FAM120C, NSL1, AGO3, SUGP2, MFAP3, CILP2, ZNF230, MYO1E, TRMT1, HPS5, ARL13B, FOXQ1, SNW1, SYT5, COIL, NID1, FAM167B, LRRC56, WDR87, HSPG2, CTDSP2, ARHGAP20,
PARP10, FSD1, APP, CEP295, NKAIN3, GRTP1, ERG28, DLG4, IFNA2, CARMIL3, FUBP3, ESRRB, MRPS16, HSPA9, CD320, S100A13, KANK1, IL18RAP, SNRPB, IL17REL, ZCCHC10, CCDC59, DCAKD, CEP104, NUMBL,
PPP1R12C, FEZ1, TEDC2, GK5, FOLR3, CXADR, SLC25A6, ADAMTS10, PFDN2, PRKCZ, PPM1D, MFAP2, ZC3HAV1, FAM133B, MCM9, TRIM41, WDR62, SLC28A1, ASB9, LYAR, EIF2S3, LHPP, XPO1, SPATA4, TIAM2,
SH3BGRL2, HTR1A, TRAPPC4, CHKB-CPT1B, ASIC3, HLA-DPA1, GAD1, SSBP3, GSPT2, KLHL29, CXXC4, AGTR1, GNA11, BTD, NOAZFP, TMEM9B, HELB, SPATA2L, GPC1, PCGF5, ELOVL4, L1CAM, ARC, NPHP4, MAT2A,
CENPV, SLC25A31, ACSS2, SDC1, CHFR, TMA7, MASP1, PLPP3, KLF14, TMEM38B, ARHGAP26, CXCL12, KIF13A, TTLL10, TMEM127, LMX1A, COL4A1, GPR37L1, PSTK, SLITRK4, ZRANB3, ABHD5, ZNF763, OLFM1, NUCB1,
CLCA2, SRM, KITLG, PHYHIPL, SCHIP1, WASHC4, ZNF773, MON1B, C5orf15, RBM7, HOXB3, RELL1, FAAP24, PIP4K2C, BTBD7, CRYBB2, CDH22, WNT7B, HSPA8, CLN5, C8A, CDK19, SLC16A3, ANKS3, KCTD16,
GNG8, SH3RF2, NECAB3, CYS1, KRTAP10-1, CRY1, CXCL14, DTHD1, RHPN1, BNC1, PCK2, KIAA0319, ZNF302, CDHR3, TMEM232, UTP6, MPZ, USH2A, ZBTB7A, TRAPPC12, ECT2L, COXFA4L2, RIGI, ABRACL, SPG11,
CLDN25, SPTBN1, STRN4, GRK3, RTN4RL2, TREX2, GLIPR2, EPM2A, N4BP3, TNF, EHF, HMG20A, ICE1, ABRAXAS2, NCOA5, KRIT1, SMAD1, VIRMA, KRTAP2-3, KIF20B, SLAIN2, ZNF154, ZDHHC12, ADCY3, IDNK,
BRMS1L, RAB33B, FUNDC2, CDH6, CDKN1C, RNASE8, RALA, TRIM6-TRIM34, ZC3H4, BLMH, CASR, NAB1, EIF2AK1, EPHA10, NCAPG, FKSG59, ESR2, CHAD, HECTD1, AP1G2, LRRC74B, SLC35E4, DCHS1, KCNQ3, NIPSNAP1,
FTCD, HCN4, NBPF9, SFXN1, SYT14, MORN4, PSMD2, CXCR3, KRTAP5-10, ADRA1D, RAD51C, EPHA2, PRMT5, KLHL32, MELK, ZNF626, RAB3B, ITPK1, RNF14, AURKA, CHPF2, PTCHD3, ZNF518A, RHOT1, CPT1C,
XPO7, RNF182, C16orf78, SCRN2, RPN2, TMPRSS11D, GPR45, KIAA1210, SYS1, UPB1, TAF9, CETN1, PDE6B, CEACAM19, BTBD18, NKG7, STAU1, NDUFB6, TLE6, DDX47, CALB2, IFNL4, MRPL37, COG7, PCDHGA7,
SETMAR, SLC38A4, SHD, CEP19, PIGX, EFNA2, ERI3, SCAF4, STOML2, TRAPPC3, WNT9B, CDC42SE1, LIPN, EOLA1, RTP4, GCSAML, FBXO6, GON4L, EMP1, PDIA6, TBC1D31, BCAP31, RAX2, HS3ST3B1, IGKV1OR2-108,
DOK7, CCNJL, DUSP3, EEPD1, MGAT4D, AKIRIN1, TLN2, C20orf204, MOGS, IFITM3, CALML3, TRIM62, ATP5PD, WDR3, NDUFS1, CFAP92, SVOPL, CARM1, UXT, KCNK10, RBM12, ABTB3, ARMCX2, TMC4, CALCOCO1,
CDK10, CCNT2, TIMM13, KCTD21, SATB2, NAGK, TWF1, ZNF383, UGT1A3, PTGDR, CLIP1, AGXT, GBP7, PRPS2, PRDX1, PLCD1, ZBTB42, MSRB2, UMODL1, KRT13, UBIAD1, CDT1, ACOT12, TAFA1, NOTCH3,
CBX6, LTB4R2, HEXIM1, VAT1, FCRL6, NXT1, MTFP1, NELL2, CCDC172, GSS, PSORS1C2, LARS2, TAPBPL, PSCA, ADH1C, TESK2, ZNF320, CISD1, TEX30, PRR5-ARHGAP8, IRGQ, STT3B, OPRK1, DNAJC4, STX10,
TRMT1L, DOCK4, SHARPIN, KLK13, DNPEP, SF3B6, SYT11, MX2, TYMP, WFS1, ANKRD11, ZDBF2, PTPRK, TAL1, HNRNPUL1, ARFGAP3, ENDOU, PRSS42P, GDAP1L1, NEIL3, IL19, UPK3BL1, C3orf52, KLF1, GON7,
XPC, NRG3, COQ6, TRIM13, BCL2L12, DIABLO, ZSCAN26, ADAMTS20, TCEAL4, PLAG1, TMEM126B, PEX7, PDXP, PURB, ABCC3, PCNX3, KLHL25, ATP2B4, SLC7A4, PRRC2B, VPS26A, CCDC39, SFRP2, THEM4, LURAP1,
SLC17A7, DELEC1, PLD6, SMIM35, ZSCAN10, DRC8, PIK3CG, ATF7-NPFF, PIK3C2G, ITGAE, GRID1, TSPYL5, KCTD18, FKBP1B, KCNE3, GYS2, HINFP, GATAD1, VPS13D, SUGCT, CYP8B1, ATG9B, ZNF346, BHLHE40, ZPBP,
SRRM2, SRSF2, KRT33A, ATP6V1E1, BANF1, SPRED1, EIF4G2, HACD2, SF3B4, NKX1-2, PGBD2, TMEM196, REV3L, AAGAB, PARP11, RHEX, LAMC2, CHMP4A, APOC3, IL17RB, TLNRD1, ADAMTS12, NTN5, RNLS, DNAJB6,
IFFO2, ETS2, NBPF19, FERRY3, IGLV3-16, PIGC, RBM8A, TRAF1, FREM1, IFT22, KIAA0319L, CHST13, NDUFS4, NRTN, SOX14, CASP9, REPIN1, POLR2L, ARMC2, SPPL2B, ARRB2, FXN, PCDH7, CEP41, ZNF280D,
CIC, KAT2B, CNOT7, OFCC1, MYL6B, TTLL13, MRPL22, MCPH1, CMPK2, MOK, UROD, IL7R, TUB, IPO13, ATMIN, AMPD2, PSMA4, ATP11C, IRF4, EGR1, TM4SF1, SYT4, ATOX1, COMMD4, PAFAH1B1,
NCKAP5L, AQP6, PSMG1, ZNF583, MTF2, TTC29, LTB4R, CLRN3, NAP1L3, RABAC1, MORC3, TENT4B, NGDN, KLHDC3, SEC61A2, LY6L, TDO2, NKIRAS2, PCNP, ZSCAN31, GRIK5, RNF130, NDUFS2, DERL2, KEAP1,
ARX, AZGP1, TOR1AIP2, BNIP3L, ABCF2, NUF2, PTMS, FOXG1, ZC3H7A, ENO1, FMN2, SCARF1, TIMP2, GALC, GRIK2, ABLIM1, CYP4X1, RPUSD4, AMH, FBXL20, TSHB, COL1A2, PLPP5, IFRD1, THAP5,
BCAT1, C19orf48P, TAF4B, LACTB2, GVQW3, ZNF10, SLC9A2, PLCG2, MKI67, COL13A1, ATP2A3, KCNE1, RXYLT1, LRRC42, IL5RA, ZNF28, HCRT, ERC1, FAM107A, CFAP91, PLA2G2F, TMUB1, NAT1, INS, SCAMP1,
KAZN, ZDHHC23, CCDC140, PTGIS, VPS50, SHISA5, ZNF44, PSMD7, PAGE1, BRS3, NEK6, C2orf78, ADAMTS16, CLK2, PDIK1L, KREMEN1, MBOAT7, PPP2R5B, PSMD12, POLR1B, PITPNM3, MRPL28, ACY3, MCEE, MMACHC,
CPPED1, ACAA1, P2RY8, AURKC, MYADML2, WNT11, PALS1, GABRB3, EPHA1, ACAD10, GALR3, ARHGEF18, CDCA5, GSPT1, TOM1L2, CIZ1, ADGRL2, SRRM4, AMD1, REEP2, CDO1, RAC1, NAPB, CDH24, MEOX1,
NEDD4, HOXA13, MIMS1, TPSAB1, ASB3, LEO1, EEF1B2, CPLX3, WWOX, ADAM29, ZNF276, TTLL2, CDH17, H2AZ1, EFNA4, FTSJ3, SLC25A53, AP5Z1, FZD1, CRCP, GTF2B, QTGAL, PTK2, ELK3, PLAAT5,
CLINT1, PLS1, HTATSF1, VPS37C, TRAV22, OTULIN, NSRP1, ADAM11, LDLRAD3, GPR155, ATP7B, CYP4F11, TMEM177, ZRANB2, KCMF1, FOCAD, CAPZB, SNN, NELL1, CEND1, NRG4, WASF2, FAM228B, TSC22D4, PITPNM1,
ANKMY1, PRR16, ZNG1E, NPTX2, DPY19L1, TMEM269, SDF2, TACSTD2, UTS2R, ZNF737, ALPK3, THOC3, NUPR1, OSBPL10, PLSCR4, HOXD1, ZNF721, FAM184A, ENOX2, CUTA, CIMIP2C, TRADD, PMAIP1, PLEKHA5, WDR76,
CFL2, DDX17, RPL8, KCNQ2, SCN2A, SNTB2, DBN1, ZBED1, TXN, INTS8, JARID2, DHRS1, HNRNPC, ZMYM3, IFT81, GRAMD2A, TP53I11, DENND5A, SAGE1, DISC1, CLDN19, CD2, FAM13B, SMARCD2, MRE11,
PCDHB1, SNX11, RBM25, PRPF39, WDR41, TBR1, C11orf16, SERPINB7, MT1A, IGSF23, GCSH, RAMP1, CUL4B, TASL, TRBJ2-5, NDUFA12, CCDC89, E2F1, FAM124A, ZNF397, SHISAL2A, VPS28, SLC37A1, PCSK6, COBL,
BIRC2, CCDC74A, ALG5, IGLV3-25, DPM1, DRAM1, RFXAP, NFATC4, MT1X, CCT3, TNPO3, FBLN2, PHYHIP, NAA38, FAM193A, LAMB1, HAS3, SP3, KRT77, RIBC2, PCDHGC3, OPHN1, MSRA, LETMD1, IFIT1,
GNAL, ZSCAN30, SMKR1, IL18BP, KPNB1, MAGEA1, FAIM2, PNPLA5, LTA4H, E2F6, ZNF865, SH3BP2, PASK, ETFB, GIP, DCN, TBC1D5, ITGB5, ZNF551, HSDL2, GPR18, SACS, MADD, VAV2, EPHA3,
PPIP5K2, MTHFD2, FFAR1, TET3, PITPNA, TBCK, COASY, SH3RF1, CCDC13, HEXIM2, PLCH2, FHL3, MSLNL, ELAVL3, NME2, NCBP3, TMIGD2, TTLL7, COG1, KRABD1, PNPLA8, SLC29A2, RANBP3, MAPT, MDFI,
TMEM63A, TNIP1, STAMBPL1, SMIM10L2A, COX14, VDAC3, CD5, RAB24, VPS52, APOBEC3C, DCTN4, ATXN2L, FOXB1, CNKSR1, LIMD2, GJC3, TOE1, PLPPR2, SCN4B, NUDT3, GATD3B, MACO1, CALM2, MTCH1, SMG9,
SLC13A5, SPNS3, SKIDA1, AHSP, COTL1, SPOUT1, KCNA3, ZNF319, BACE2, DTX3, ARHGAP22, RHBDD2, ZNF597, SYNGAP1, COX11, SLC38A10, ZNF142, IGFLR1, DLGAP4, IARS1, AKAP11, PAN3, KIF2A, BACE1, PKNOX1,
DYNLT5, ZNF184, DHPS, TARS3, MLLT3, PWWP2B, ANKRD1, TEKT2, HSPA1B, ZPR1, EDA2R, DNAL4, GAR1, FOXP4, TSEN15, NR2C2, MTCL3, GPR107, TIMM17A, CROT, NDRG2, ZC3HC1, PPP1R3E, KRT36, RFC2,
KCNJ10, NFRKB, ZNF816, NEU3, IL36B, MBOAT1, EML6, RANBP1, NOX5, SLC25A30, ANKS6, UBE2T, SLC2A11, GALNT13, COL11A1, CRIPT, NOL9, YOD1, ZNF317, TESK1, NAALAD2, MRPL55, BCOR, LILRA1, NBN,
CEP95, ATP1A1, RILPL1, SCARB2, C18orf63, FBXW11, CASKIN1, GPR39, ZNF628, CST2, OFD1, ZGRF1, PRSS38, ZNF664, ADCY4, CDH8, MYO1B, UGT1A5, PAPOLG, USP32, ZNF622, LRRC3C, KIAA0930, ELK1, SH2B1,
ITIH3, CFAP53, ARMC10, IRAG1, ANKS4B, SRGAP1, PSEN2, CXCL6, XKRX, CCZ1, LRRC24, NSUN7, GAB3, ARHGAP17, OSBPL2, NPR2, PRSS50, SPTSSB, UBXN8, TRAJ49, FOXI3, DHX29, ATAD3C, VSIR, AGAP1,
EYA2, POLR3F, UNC50, ZNF565, OPTN, SLC41A2, DOCK1, THAP12, GKN1, PLCL1, BDH1, PTGDS, CCDC42, ANGPT2, PTCH2, PPM1B, KCNIP2, DPP9, PHETA1, SLC30A3, THY1, PNPLA3, FCAMR, CAV3, SPMAP2,
GDPD5, GET4, C2orf42, MAP3K10, MYO7B, TBP, RPS14, MYMK, SLC8B1, MAP1S, HABP2, IPO4, RPRD1B, ARLN, TXNDC2, CD99, USP13, ANKRD26, PRMT6, TECPR2, CSRP1, SLC9D1, KNSTRN, ASTL, TNS2,
RASA3, RGMB, CLSTN3, GALNT10, KCNH5, DUSP18, ADGRF2P, RAB2B, STAC2, IMPDH2, ZNF587, GGA3, TRIML2, VCAN, ARL6, C1orf21, CCDC177, CCAR2, UBE2J1, GPC5, TEAD2, NEK5, GIMAP1-GIMAP5, GEMIN6, HACD4,
SMYD4, MVD, ABL1, LSM6, VWDE, GPR63, DAZL, TRAPPC2L, TMEM183A, SNU13, LGR6, MYLK2, USP40, LIMS2, RIBC1, TEX22, RFC5, HYAL3, ZNF776, CERS4, CFAP73, NCKAP1L, ZNF804B, MUC20, LRRC1,
PABIR3, FKBP2, CSDC2, SOD2, TMEM95, EMG1, CCN3, SOST, FNDC1, TXN2, ZNF511, CDK4, COL17A1, METTL14, ADAM21, NXPH4, NOL4L, CLIP2, UPP2, GALNT15, ABHD17C, NRXN1, DGLUCY, NT5E, IGLJ3,
MSN, GBA2, FAM229B, SH3GLB1, ACER3, SENP2, MAPRE3, NDUFB9, LRRC31, D2HGDH, TRBV10-3, B3GALT5, NOLC1, AAK1, KRTAP10-2, SIRAL2, LYNX1, PTRH2, SLC5A7, ZNF195, SP9, MNMIP1, CACNA2D3, LOC441493, EIF3H,
ANKRD37, WDR89, TMPRSS11E, SFN, NOSTRIN, CAPN12, TAS1R1, DET1, IFT70B, AHNAK2, CTR9, MMP15, SVBP, GLRA2, SFXN4, SPEM1, FRMD6, SH2D1B, CEBPA, ATP2A1, NFAT5, RSPH9, GOLT1A, UBE2A, SKP1,
C17orf100, HMGCL, IPMK, RAET1G, SOX17, HAS2, FYB2, MACF1, ACLY, DOCK3, TMEM89, DCAF1, TP53BP2, SLC7A10, ATP5PB, RHCG, LZTS3, ZNF484, EGR3, GOT2, ACSM1, AKAP8L, TNFRSF14, BMP8A, MARCHF4,
AIFM2, JMJD4, SLITRK5, ADH1B, IGLV3-32, MRPS7, SAFB2, TRIM60, ZNF354B, LYSMD2, NPM1, POMP, GFRA1, ZNF17, TRPC4, ATF7IP, SGSH, GBP4, FBXO34, ADRA2A, CCDC8, BTF3L4, IFNGR1, PTK6, TMC8,
THRA, MUC21, FADS2, LMLN, PTBP1, TKTL2, PRR15L, GMPPB, SPIN2B, POC1B, ZMYND10, UPK2, NLGN3, SLC35H1, PACS1, RASL10A, KDM2A, PEX5L, SCRN1, GPHA2, TEX54, MGAT3, ST8SIA5, CARS1, OAS2,
E2F4, RTKN2, SPATA20, OC90, RPL22, WDR1, NKRF, RPL22L1, TRPM5, VEGFD, TTC3, NKX6-2, PLEKHA3, CCKAR, RNF157, EEF1A2, PATJ, BTAF1, MARS1, CDC20, PLEKHH3, SUGT1, IMPDH1, NAA30, TCP11L1,
MYO1A, LOC101059915, ZNF200, TMEM151B, NID2, TNR, UBE2B, TNFSF11, CTNNBL1, RILP, ANKRD20A2P, PRPH, CHPF, BEND4, ZNF823, GGCX, MYO15B, SLC35A3, SIX4, MYCT1, SF1, EEF2K, FMR1, VIPAS39, PDP1,
RIT1, KRT79, CACNG5, SELENOO, GADD45A, HAUS2, BECN1, NHERF1, ABHD4, NTNG1, SLC38A1, GALK2, TTC23L, PARP8, UBXN7, TRAJ52, TAF1A, RHEBL1, BRF2, DPH2, ZNF703, SF3A2, OBSCN-AS1, CATIP, SCPEP1,
EXOSC8, PPDPF, PTPRF, CTSL, MBL2, PRTG, SLC17A5, SERPINB8, CTCF, MYL6, BHMT2, TMF1, NAP1L4, CASP7, KLHL26, ENAH, CFAP46, FAH, PCDHGC5, COPE, CSTF2T, KCNIP1, UCP2, LSM2, PYGO1,
GSKIP, KIF14, CDS1, CEP152, CRB1, NOPCHAP1, MYEOV, DBF4B, RNF113B, PIM1, SLC25A1, SRP14, GHSR, GLTPD2, PDIA2, RNF151, CRTC3, CD1D, TDRD9, PALB2, NFASC, CCDC185, IRF2, C19orf47, POLR3G,
GPR37, MAP3K6, CADM3, ZBTB21, PDE6G, DAXX, FAM194C, TM7SF2, SOD1, MSH2, BTRC, GPR26, MUC4, ZNF587B, PRR29, KDM1B, ZFP36, PNMA1, LOC402624, UTP20, GPR55, OLFML2B, GSTA4, TRHDE, TRIOBP,
ESRRG, SLC39A1, MAMSTR, TRIM69, YIPF3, LRRC8D, DBX2, TBX3, SLC2A4, CFD, CPSF6, TRAJ53, TFF2, SCAF11, DMD, CYP4B1, KAT5, ZNF808, SGCA, FXYD5, FUT4, DCAF12L1, KIFC1, ASPNAT, NOCT,
C17orf67, RREB1, LINGO1, PHKA1, UBE3C, NVL, IGLV1-36, IKZF4, MFRP, HEMK1, RRM2B, KIF2C, ARVCF, SLC60A2, DCTN1, H2AX, EPCIP, VWA3B, SLC7A6OS, PRKCD, SYNJ1, PAAT, NDUFB10, PDE5A, KLRD1,
SPESP1, MAGEH1, CALCOCO2, ITM2C, ATG4A, CALCRL, PES1, ADORA2A, MTM1, ODAM, FKBP5, ZNF160, LHFPL7, FAM110B, NFKB1, CAMTA1, FRY, PYGL, SPATA32, NUDCD1, SULT4A1, HFE, DHFR, DHRS7C, TCF23,
LRRC27, FBXL8, GSAP, TMED9, CT55, VPS33B, SNAI3, STRAP, CBX2, AGL, VPS33A, ARAP2, MMGT1, DUSP11, SNX13, SPACA9, TRAJ2, CFTR, POU4F1, QSER1, FARP2, MS4A6E, CDK11A, DNMT3A, BICD1,
SYNJ2BP, SLC38A11, SPMIP4, TIMM44, POMGNT1, CYB561D1, NAXD, DCTN5, TAC4, USP2, SPINK4, G6PD, ULBP3, SDSL, ETHE1, CENPT, GREP1, CREBBP, RXFP4, ATXN7L2, ZFP30, BMP1, RUFY3, LAP3, NYX,
SOWAHD, CA2, LSM14B, DLG3, TNS3, NEU1, MTFR1L, DIRAS2, SERPINA1, ST8SIA1, C5orf58, BBS4, PVALEF, TMEM234, CPSF4, LY6H, ABCA4, PHGR1, SLC25A38, CRB3, PCCB, MPI, GNB3, ZFP42, TADA3,
MRPL48, INO80, LRP4, MT1G, CBX3, ZNF644, TMEM59, HSD17B1, APOOL, TBX19, LRRC49, ACADM, CPT1A, KLK10, SLC25A20, TRAJ7, ASMTL, NEMP1, RO60, BNIPL, R3HCC1L, DIP2C-AS1, ECM1, PHRF1, TAOK2,
TAAR8, COMTD1, TIE1, PCID2, TNFRSF8, CLEC7A, USP11, HENMT1, DEMA1, FLII, DNAJB12, UVRAG, C12orf60, F13A1, SUMO1, IFT122, PLEKHM3, CFAP65, ATG16L1, LOXL3, HSPA4L, KIT, TTBK1, HSPA12A, ECHDC1,
RPL5, TK1, AAR2, AXIN2, APOBEC3B, TBX6, LTA, TMEM233, FKRP, ZNF580, INTS6, POLR2F, PHF21A, PRKAA1, TEKTL1, PWP2, DYRK3, MFAP3L, SRSF1, TRARG1, CKMT1A, KCNMA1, TULP1, ILDR1, CHRNA1,
TFPT, YEATS2, STPG3, SERP2, GNG5, EIF1AD, TMEM100, MOSPD2, MAP2K6, RIPPLY3, CTBP2, MIB1, TTC1, GATAD2A, TBC1D32, XPNPEP2, DGCR6L, OR51B5, SLCO4C1, CASZ1, MAGIX, NQO2, SIL1, NDUFS6, RORB,
CFAP36, KIRREL2, NSG1, CCNL1, CKLF, ZNHIT2, MROH6, SOHLH2, DND1, ISM1, SREBF2, SCYGR10, FOXB2, ENDOV, CDC42BPG, SLC25A5, PACRGL, KIAA1586, RNFT1, IKBIP, DTD1, ARHGAP28, UBASH3A, LDHA, NODAL,
NADK, KCTD13, AKR1B1, CCDC183, NDRG3, CPVL, NUDT18, CD14, ERP44, LRRC30, C16orf46, SCUBE3, SEMA3E, CPNE3, MITD1, RDH11, SPTA1, ABCC11, SP140L, MKKS, RORA, RAB3IL1, USP12, SKIC3, MTIF2,
L3MBTL4, KDM4D, ATP6V1G2-DDX39B, CEP120, FYCO1, MSX1, ERCC2, NECAB2, ZFPM2, VCP, HERC1, TMPRSS9, KIF20A, TRERF1, RPL17, C5orf24, CEP162, MBNL2, SYPL1, BTN3A1, YKT6, ZNF783, BPIFB1, LNP1, MCUR1,
TMSB10, HGFAC, HMCN1, JAM2, ADGRA1, NUB1, PROM1, EXOC1L, DPH7, CLNK, PIGP, PRKAG3, SCN11A, NCAPG2, MAP2K1, DBNDD1, FAIM, GALR2, ABCG5, HSPB1, DAGLA, LRRC20, INPP5J, FGD2, NFKBIA,
C1orf56, SLC67A1-AS, PMP22, ITGB3, TMEM167B, JAKMIP2, KIZ, ZNG1B, SEC14L5, SCUBE1, ABI3BP, PDGFA, ABCE1, MMP21, C6orf15, ABCG4, ARL5A, TMC1, DGAT1, LSM7, AVEN, GNB4, FCGR2A, EFCAB12, ADHFE1,
HSPA14, TRHR, PEX11G, C2CD4A, C17orf75, VMO1, MUTYH, MYPN, GRK6, WDR13, LGR4, BKGD, PTPRC, TRDV2, ZNF367, LTC4S, CRELD1, ATE1, SOWAHA, MBP, ZNF771, CREB1, CHAC2, KRI1, SMARCAL1,
SRGAP3, SNRPA1, SLC25A22, CCDC57, DMRTC2, ZNF292, RPP40, GAN, SYNPO, C11orf98, ASAH1, IL1RAPL2, CEL, MAP1B, GLYATL1, DEAF1, CTNNA3, GTF3C3, TRAV6, GALNT1, MAP3K21, LGALS7, VWA1, RRAS, MUC6,
EVI2A, KLF10, ASPHD1, PDGFD, C18orf21, GRAP2, RAPGEF3, PROCR, ZNF670-ZNF695, CCDC116, MTNR1A, IL1B, DOLPP1, ZDHHC6, SPI1, LBHD1, TMEM181, ZNF234, GET3, ADAMTS6, COX4I1, CNOT4, FLRT2, KCNA6, SLC5A3,
OXA1L, GMNN, HNF4A, SCYL3, PDZD4, SPOCK3, TMEM41B, MOCOS, FAXC, MIP, ITPKB, EID1, SUN2, EFCC1, CABLES2, LYPLA2, ZKSCAN7, CIMIP2B, APIP, POLR1F, SH3PXD2A, STK25, ZNF605, FZD8, LEMD2,
SLC39A3, KPNA2, NUAK1, PAFAH1B3, PDLIM4, MED25, ZNF717, SLC33A2, TTC4, SMU1, DECR2, GSG1L2, TYROBP, CSPP1, RIPOR3, LDLR, LONP2, PNO1, INO80B-WBP1, CXorf66, FKBPL, H2AC6, CDC42EP3, ZCWPW1, XAB2,
RBBP4, MEPE, HBA1, MAP4K3, POLR3H, PGBD1, GNAT2, AGPAT4, MTA3, XAF1, ITIH2, ATP6V0A4, IGHV2-5, ADGRF3, UNC13A, UBE2E1, LMOD1, DIS3, RBSN, ZNF595, PHF3, FAM156A, WASF3, RNF168, YPEL2,
ABCB11, GUSB, EML1, CDC14A, ZNF300, GSTCD, ERLIN2, PQBP1, PEX1, THADA, RNF44, GPR143, HS1BP3, AFG2A, DAPP1, NAT10, COPB2, ATG9A, SYDE1, LMAN2, PILRA, CEP76, PGCKA1, NOL12, PLEKHG4,
GFRA2, LRRC41, ZNF556, USP5, CYP2D7, MYO1C, MBD3, PEX2, PRDM12, PROZ, RUNX1, RAB39A, TMEM230, CNPY1, PCDHA4, DESI2, ZNF562, NSMF, PAH, HIVEP1, KLHL9, MTERF3, RERG, PRPF8, P3H3,
KLK14, B3GALNT1, SDCBP2, SLC20A1, NT5C1A, CBARP, PICK1, MST1R, SATB1, ALG12, C19orf73, TRAJ1, SLC35A5, OGFR, RMND1, RSRP1, BRD4, ZNF788P, THEM6, TSN, PCED1A, AHDC1, RANBP6, ARTN, GTF3A,
ACOT11, EZH2, B3GNT8, FOXE1, MKX, FGR, LZTFL1, ATP2B1, TNNC1, DEPDC1, SYCN, POPDC1, BMAL2, PTGS1, RPL36A-HNRNPH2, GLB1, AKR1D1, NGFR, PRKAG2, SCRT2, VWA5A, HAUS5, TRAJ23, SENP5, USP6NL,
LRRC4B, ARHGEF1, USP3, CTSW, TRBV7-3, TMEFF1, RWDD2A, METTL2A, CNBP, DALRD3, JKAMP, RAB42, MYOCOS, FAM170B, TCFL5, ZNF891, PPP3CA, FAM162B, BOLL, EHD2, PAK1, SGTA, NHEJ1, BTF3, PSMB2,
TWIST1, IGLV4-3, TMED8, MTAP, RTL5, DOK4, NOMO2, TEDC1, UBE2C, KCNH8, SHCBP1L, RASSF3, FUT8, CYLD, MCUB, SYTL2, TCF19, HPDL, FDFT1, SACK1H, COL4A5, TMEM106C, PPP1R3G, SCNN1B, GDF5-AS1,
MYB, POU6F1, PPP1R16B, DHRSX, HMOX1, CFLAR, TMSB15A, ERI2, NUDT22, KCTD2, BMP2K, SSR2, KBTBD12, NKX2-5, MTTP, ZNF441, UTP23, TSPAN33, CHST12, MAGI2, KLKB1, TMEM178A, FERMT2, NDEL1, TRBV30,
CAMK2G, EXPH5, PRRX2, EFCAB10, CLCN4, IFT56, RTKN, PDZD8, VPS4A, CFAP95, RIF1, PDCD5, CHD9, TEX13B, CCN5, PPP2R2A, INPP5E, NPDC1, TPST1, EDNRA, LRP2BP, TEX55, ACOT6, KIF1B, IK,
BCAS1, PRKRA, ECRG4, ATP5MF-PTCD1, TBC1D4, HDDC2, RANGRF, CYB561, TAOK3, CCDC71L, ZNF337, NR1I2, CD47, RMDN1, MRGPRF, POLN, THYN1, NTAQ1, VEGFB, PCGF6, ADA, SREK1, ARPC1A, GANC, FIBP,
NRP1, FOXP2, OAS3, PXK, CD37, EEF1A1, NDUFA10, ADAM15, ALOX5, ZNF623, MICU1, ENTREP1, GPN1, PTGES3, HOXD8, PTER, GCAT, ZNF649, KLK2, COL5A2, TNFAIP2, GGNBP2, PHF8, TNFSF12, FAM171A2,
WDR43, PEX3, TCF21, ELAVL1, TRDJ1, HDAC8, MCRIP1, DHRS3, MIER3, ITGA7, FNDC8, EIF4B, ITGA4, PRICKLE2, IL1R2, BTNL9, SLC22A7, SWI5, ESPNL, USP26, HSCB, KLHL40, TRAF7, OSCAR, NAT14,
PARN, TIMP4, TRMT44, PEX13, TSNAXIP1, LTBR, ST20, CLIC6, SLC35D4, TRMT2A, KRTAP13-3, IGLJ1, GPC6, CREB3L2, APBA3, CKAP5, CNEP1R1, TMOD4, WHAMM, RCHY1, CNR1, SLC12A9, PBK, CDK5RAP3, ELL,
SLC4A1, RLIG1, HMX1, SPRR2A, BMPR2, ZHX1, GPT2, TRGV10, POGLUT1, GINS1, SEC63, IFT54, SS18L1, WEE1, DNAJC18, CLDN5, MORF4L2, SEMA3G, LAMB3, CCR9, REXO5, ARGLU1, TNS4, CPT2, IL32,
ZNF428, SLC5A5, PTP4A2, SCN9A, ABCG2, DR1, TNFSF9, ANKRD39, CAMKMT, CIBAR2, NIPA2, NPRL2, HOXC13, ZMAT5, TSEN34, STXBP1, SNX21, RWDD3, PGLS, FMNL3, LRRC8E, AMZ1, TAX1BP1, APOL4, MKRN2,
FAM135B, BST1, PDS5B, PPWD1, KCNJ1, ATP13A1, ABCC5, RNF7, RBPMS2, LGALS2, DDIT3, KISS1R, BCAS2, BEST1, REX1BD, APPL2, SGMS1, AFF3, SMAD7, RGR, EIF4A2, DYNLT4, FARSA, ZNF653, GSTZ1,
NPTXR, XIAP, ATP12A, SPAG7, DBNDD2, DDX23, ANKRD13B, ISY1, SLFN12L, APOBEC3F, GCC2, FZD7, UGT3A2, FHOD1, ERVFRD-1, ZNF418, CCDC38, GSTP1, DNAAF11, NDUFAF3, UBE2V2, SYT10, SEC11A, C8orf76, SYDE2,
ZBTB16, LRRC75A, FABP1, JADE1, UNC79, CCDC196, TRPT1, ADAR, MSR1, METTL6, TVP23A, TMEM11, KMT2B, TMEM72, CCDC148, EN2, HOXC11, GOLM1, CNOT3, EEF2, SARDH, WDR86, FKBP4, DHRS12, CHN1,
SLC35D1, TRAV8-6, TPSB2, SIRPB1, TLR9, LOC645967, CCNDBP1, TBCC, ARHGEF10L, MED29, GALNT11, ZNF235, EEIG1, MRPL44, TMEM64, ERBB3, PPP1CB, MANEA, CD274, NOL4, STRBP, CA5A, CNTNAP1, GPR176, PCDHGB6,
PAK6, F3, MAGOHB, CAP1, CRISPLD2, CCL24, ZZEF1, ARPC4-TTLL3, DDX31, ZCCHC8, ANKRD29, SRP19, GUF1, KCNG1, ACTA1, CREB3L3, PSMA8, FEM1C, EIF6, LTBP1, PCNX2, RNF8, AVPR1B, PANK4, SMARCD3,
RPL41, IGF2BP1, TMCO2, RIMS3, POF1B, COG5, MSL2, SLC9A9, NETO1, FMNL2, N4BP2, FGF16, PCLO, P2RY11, SRGAP2C, ADGRB3, ZBTB9, NECAP1, STATH, MACIR, CRTAM, LACTB, EPHA8, SREBF1, EOGT,
LRRC7, ATP5MC1, ZNF764, SCCPDH, CBY1, NUDT16L1, OLIG1, KAT14, TKT, NKAIN1, TMEM102, APOBR, ZNF638, NKAPD1, EMC10, POLDIP3, RDH14, GUCY1A1, CNIH1, R3HCC1, HOXD4, SFT2D3, ANPEP, S1PR3, ABCC2,
TSPEAR, ABCA10, SNX20, LRRC46, GRAMD1A, IGFL3, LAMP2, FEV, PGM3, DOK5, CARD9, ZFP3, ASXL2, TRBC2, EHBP1L1, ADNP, PHLDB1, SULF2, WNT1, DDX1, ELMO1, OTUD7B, PIGQ, PCDHAC2, CBFB,
CDR2, CLDN2, TAGAP, PATL2, FBXO21, VAMP7, SAC3D1, ZNF333, NAA20, HEBP2, PCDHA8, FBXL19, TACC3, RASD2, RGS19, HSPBAP1, KRR1, FGF13, C1QL1, METTL26, SPACA5, L3MBTL1, PSTPIP1, CCDC88A, PLA2G6,
PHF19, CA10, RABEPK, GDPD1, LAMA2, TSNAX, CLDN3, PTGS2, ZNF850, CFAP45, ECHS1, DNAH12, SESN1, LRFN3, RAI1, USP34, SCAF8, POGK, TMBIM6, ANKRD50, CCDC14, MBTPS1, ZNF473, MLIP, FAM114A1,
ETV2, RAVER1, SPATA18, TDRP, SLC6A8, MALRD1, DFFA, SLAMF7, NLRP6, CAMP, XRCC1, STAP2, CSNK1G3, NAGS, SFMBT2, RBM24, ETV1, DYSF, ANKFY1, WIZ, SLFN11, FGF23, ASCC1, SKA2, SERBP1,
NIPAL2, ZFYVE1, KIAA0408, ZKSCAN2, CHRNA5, ISLR, EXTL2, MYO9B, ZNF133, GRIK4, PAIP2, INKA1, VNN3P, PAM16, BBLN, EOLA2, HLA-DOA, ZNF410, CDK6, TKFC, MOB3B, MRPL42, RAB40A, SFSWAP, TTC32,
RAB6B, KMT2D, RBM12B, AP5S1, MIR1915HG, MGMT, SNCG, FBXO9, NELFCD, PAQR7, HOXC5, RPL24, DRD3, MMP28, ANGPTL8, PCDHGB7, OVGP1, SLC39A14, JPH3, DENR, BCAP29, CIB4, UBAP2, ZNF579, MOV10L1,
DYNC1I1, ATPAF2, BBS10, CRIP3, GTF2IRD1, PSMA5, WDR38, ZFAND4, TTYH3, MRPS26, ALG14, TPT1, ARPC5L, APMAP, THSD1, DNASE1, PEPD, TCEA3, PCGF2, PAX3, AHSG, PHF12, TRMT10A, L3MBTL2, EEF1AKMT4,
GSX1, IPO7, CSRP2, CD59, UPK3B, SLC6A12, SHROOM2, AFDN, RHOC, GABPB1, USP28, CLXN, XKR5, VASP, COL23A1, PGAP2, SRBD1, BCL2L13, PAFAH1B2, ATXN7L3B, LMO7DN, RPS10, SH3PXD2B, C4orf51, S100A12,
SWAP70, TMEM17, THRSP, RTP5, CPTP, HERPUD2, CD300A, ITCH, C7orf57, NIM1K, ODAD1, BEAN1, DPP10, PTCH1, GMPR, ST6GALNAC3, RPL18, CPXM1, DHRS7, ZNF468, YEATS4, EXOC2, LRRC43, MYADM, ETFBKMT,
ZNF114, SIKE1, DMAC1, SCGB1A1, FBXW5, RNASE10, ZNF32, PRDM16, PPIF, PPP1R3F, MICALL1, GABRA4, SEPTIN2, C5orf34, CRLF3, CLEC3B, MADCAM1, DHRS11, MRPL19, GXYLT1, MAPK11, LRP1, WDR74, DEPTOR, WNT3,
GLMN, CNIH2, PPP6C, NUFIP1, BRK1, EIF4E1B, TRPV3, COL20A1, MED9, POPDC2, MPPED2, C11orf96, SEC61A1, CYBA, ZNF555, NUCLEOLIN, DUSP15, RAB27B, SIAH3, ADAM8, CYSTM1, TMEM86A, AFG3L2, TEKT4, ADCYAP1,
AZIN2, VARS2, SPRY1, KLC2, ZFTRAF1, H2BC3, ADGRG7, DDX19B, PPP5D1P, PDHA1, NACA, NANOS3, BTNL3, PON2, DGKH, NKX3-2, LZTS1, PLSCR3, KCNN3, CEBPE, IRX6, SELL, CASP8, XIRP2, LRP12,
SLC30A8, IGLC2, YARS1, CLK3, GPBP1, RPS6KL1, CXCR6, VWA2, ELOB, SP4, IBTK, CDH15, B4GALT2, SYNDIG1L, CD24, SFPQ, ENTPD3, DACT2, IRAK1, DNAJB13, POLR2J2, SMAD3, OAZ2, ST8SIA6, SCOC,
MC1R, RCBTB1, KRABD4, IGHJ5, EFS, TMPRSS7, GPR88, GPAM, ANGPTL4, SDHAF4, DNAJC21, CX3CL1, TRBJ1-6, SVIL, SLITRK3, NBEAL1, GFOD1, KLC1, NPR1, SBNO2, EPHA4, JUND, MACC1, B4GALNT3, CCL5,
ZNF239, GAB1, FIZ1, MATCAP2, TRIM61, QSOX2, SIPA1L1, DAPK1, FAM227A, PIH1D2, CCDC80, HIF1AN, USB1, RAB41, FUT5, MFSD2A, ZDHHC14, MIX23, IL6, CRHR2, SERPINB9, PROKR1, FAM3C, MTHFD1L, RAG1,
RAB5B, LOC112694756, CNIH4, NPAS4, ARFGAP2, DCP1B, DNTTIP1, CPD, MMP19, UBE4B, PRSS23, HAVCR2, APOC4, FIGNL2, HINT2, CDK5R2, C22orf31, DHDH, EIF5, ACOT9, KLRC2, SHISA8, LRRIQ3, TBC1D20, GNG12,
NOL3, LOXHD1, ALKBH7, CREG2, INSM2, HMGN2, TMEM114, MRPL43, SLIT3, SULT2A1, UBQLN1, ANKRD18B, MED20, POLQ, PLA2G12A, MS4A6A, ELP4, TRBV12-3, ZNF641, RPL7, HMGCS2, PLAC9, MKNK2, P2RX4, SIM1,
CCDC170, AAAS, CRELD2, RPL38, ZBTB49, SIGLEC9, LINC03041, DYNLT2B, PAOX, PHB1, CFAP77, SLC30A5, NKAPL, PER1, SMPDL3B, LST1, VPREB3, GOLGA6A, SLC24A1, CRYBG3, CCDC192, PINX1, MCM10, FKBP8, CIP2A,
DMRTA2, ADD3, ARHGEF16, CAMSAP3, TRIM8, TRBV5-7, GARIN5A, SALL3, EIF4G1, TENT4A, OBP2A, KRTAP5-7, MEIOB, NAPA, C19orf84, RNF13, RBP3, FBXO44, TUBB6, GRIN2B, SPATA1, NARF, MRPL40, CEMIP, CEACAM8,
STAU2, DVL1, MAVS, MTERF4, GPR3, SNX14, SCML2, ZNF221, FAM53C, PDCL2, H2BC17, PLEKHA6, SLC4A11, KIAA1549L, RPL35, ATG3, LRRC45, IL1R1, GPR183, PDLIM2, HMCES, NR2F2, EIF5A, ZNF431, DIS3L,
RELA, IRAG2, GH2, ARHGEF2, SLC9A5, MTCP1, UBOX5, PTPN6, PRKCB, RNF222, BTN3A2, U2SURP, FGD1, PRR5, CDHR4, DZIP3, STRC, EVC2, RGS3, SLC16A13, PRR14, SHROOM4, B4GALNT2, SULT6B1, CPSF7,
GATB, RSL1D1, MT4, ATXN10, SURF6, HMX2, TATDN2, LRRC53, NTF4, CHAF1A, STAG3, CMTM7, SPP2, DLL1, KLC3, ZBTB17, RPRD1A, KSR1, OLIG3, ARPC4, PA2G4, C2CD4B, PSMD13, LRR1, PHF1,
PDE1A, ALS2CL, HOXD11, INO80E, PPIL1, CCT2, PEX26, EDAR, PLEC, TMPRSS11F, IRAK4, SCAP, EIF2B2, PSMB1, ZNF736, PIK3C2B, TGIF2, FAP, NTRK2, KAT6A, FZD10, COPS4, SNRNP48, KLHDC7B, SMIM10L1,
ABHD6, CD109, CPLANE1, HAUS8, TPBGL, APEH, MACROD1, SH3TC2, ZNF483, MBD2, ATXN1, SHISAL1, TCIRG1, GPCPD1, ACVR2A, ONECUT1, CLPX, B3GNT4, ZNF257, ARMH4, PCSK7, DAO, PRSS2, IFI30, GPM6B,
ATP23, CD33, GABPA, KCNS1, TRAF5, ZCCHC4, UBE2H, TLE2, TMEM205, LRRN4CL, MAPRE2, GTSF1, BPTF, KRAS, TCP11L2, GNL2, LRRC37A, ABCD4, CST9, OST4, AKR1C3, MAPK12, RFFL, CFAP99, LOXL2,
TAX1BP3, FLOT2, ANOS1, GYPC, CEBPD, LPGAT1, MPC1, PSMD3, DNAAF19, INSRR, ZNF304, OBI1, SOCS3, MFAP5, SCMH1, SLC24A3, ANKRD31, CDON, TMEM65, PON3, CLDN16, PLK5, XKR9, GMPR2, ACYP2,
PRKG2, PALS2, NR3C1, CTBS, WAC, STAT3, H2AC12, RAB34, ITFG1, FGF12, PAK3, CA1, PADI2, ZFP28, MYL4, DTNBP1, ST3GAL3, BUB1, RNF115, HERC3, KRT73, NCKIPSD, CTRL, TSPYL1, TBL1X,
PEX12, MAB21L2, TCF4, EPHB2, ZBED8, ARHGAP4, DECR1, NOL10, ABCC4, C19orf25, ZNF446, SLC17A2, SLC25A14, RPF1, RBM6, ITGB2, NINJ1, ZSWIM5, SRSF5, BICD2, SLC23A1, DOCK6, STARD8, ATP4A, HES4,
KCNC4, AP1S3, CD247, DYNC2H1, SPNS1, HTD2, SLC35B3, ATAD2, NR0B2, DEFB123, CYTH1, EEF1AKMT1, HAMP, IL18, LGALS1, SOCS6, TLR5, TGFB3, WIPF3, EDN2, UBC, APOL3, TMEM231, GUK1, ALDH7A1
